Disease: optic atrophy 9
Species: Rattus norvegicus
Database: Alliance of Genome Resources disease annotations
Description: An optic atrophy characterized by early childhood onset of decreased visual acuity and pallor of the optic discs, severely reduced visual acuity, paracentral scotoma, red-green dyschromatopsia, and temporal optic atrophy at the fundus that has material basis in homozygous or compound heterozygous mutation in the ACO2 gene on chromosome 22q13.2.
Identifier: DOID:0111442
Synonyms: OPA9
Parent terms: is a autosomal recessive disease; is a Hereditary Optic Atrophies
Evidence codes: IEA electronic annotation

Associated genes (1):
- Aco2 (aconitase 2): implicated via orthology, IEA based on ACO1 (Sce), ACO2 (Hsa)
